mitochondrial protein catabolic process
Danio rerio, Gene Ontology annotations

The chemical reactions and pathways resulting in the breakdown of a mitochondrial protein. This process is necessary to maintain the healthy state of mitochondria and is thought to occur via the induction of an intramitochondrial lysosome-like organelle that acts to eliminate the damaged oxidised mitochondrial proteins without destroying the mitochondrial structure.

Identifier: GO:0035694
Synonyms: catabolism of mitochondrial protein; degradation of damaged mitochondrial protein
Parent terms: is a protein catabolic process; part of mitochondrion organization
Aspect: biological process
Evidence codes: IBA biological aspect of ancestor; IEA electronic annotation; ISS sequence or structural similarity

Genes annotated directly (1):
- spata18 (spermatogenesis associated 18): involved in, IEA; ISS; IBA
